# swim bladder inflation

Organism: Danio rerio
Source: Gene Ontology annotations
Aspect: biological process
Evidence codes: IMP mutant phenotype

The expansion of the swim bladder by trapped gases. The swim bladder is used by some fishes to maintain buoyancy and may function in addition as a sound producing organ, a sound receptor, and a respiratory organ.

Genes annotated directly (5):
- arnt2 (aryl hydrocarbon receptor nuclear translocator 2): acts upstream of or within, IMP PMID:19374551
- chd7 (chromodomain helicase DNA binding protein 7): acts upstream of or within, IMP PMID:28280001
- nfe2 (nuclear factor, erythroid 2): acts upstream of or within, IMP PMID:24298298
- sgcd (sarcoglycan, delta (dystrophin-associated glycoprotein)): acts upstream of or within, IMP PMID:15707578
- slc12a2 (solute carrier family 12 member 2): acts upstream of or within, IMP PMID:19633174

Identifier: GO:0048798
Synonyms: gas bladder inflation
Parent terms: is a anatomical structure morphogenesis; part of swim bladder maturation
